Phenotype: inviable after spore germination, single or double cell division, abnormal cell shape
Species: Schizosaccharomyces pombe
Database: PomBase single-locus phenotype annotations
Description: A phenotype in which a spore germinates to produce a cell that has an abnormal shape and undergoes one or two rounds of cell division.
Identifier: FYPO:0002421
Synonyms: inviable following spore germination, single or double cell division, abnormal cell shape; inviable germinated spore, single cell or double division, abnormal cell shape; lethal after spore germination, single or double cell division, abnormal cell shape
Parent terms: is a inviable after spore germination, single or double cell division; is a abnormal vegetative cell shape; is a inviable vegetative cell with abnormal cell morphology
Child terms with annotated genes: inviable after spore germination, single or double cell division, elongated cell (15); inviable after spore germination, single or double cell division, spherical cell with cell lysis (1)

Genes whose perturbation gives this phenotype (12):
- sam1 (S-adenosylmethionine synthetase): sam1delta (deletion, microscopy) PMID:23697806
- pwp1 (WD repeat protein): pwp1delta (deletion, microscopy) PMID:23697806
- mis13 (MIS12/MIND complex Mis13/Dsn1): mis13delta (deletion, microscopy) PMID:23697806
- rrp42 (exosome subunit Rrp42): rrp42delta (deletion, microscopy) PMID:23697806
- mpo1 (fatty acid alpha-oxygenase Mpo1): mpo1delta (deletion, microscopy) PMID:23697806
- taf4 (transcription factor TFIID complex subunit Taf4): taf4delta (deletion, microscopy) PMID:23697806
- cdc18 (MCM loader): cdc18delta (deletion, microscopy) PMID:23697806
- sqt1 (ribosome biogenesis protein Sqt1): sqt1delta (deletion, microscopy) PMID:23697806
- tkt1 (transketolase): tkt1delta (deletion, microscopy) PMID:23697806
- rpc11 (DNA-directed RNA polymerase III core subunit Rpc11): rpc11delta (deletion, microscopy) PMID:23697806
- scm3 (CENP-A histone chaperone Scm3): scm3delta (deletion, microscopy) PMID:19217403
- ssb1 (DNA replication factor A subunit Ssb1): ssb1delta (deletion, microscopy) PMID:23697806

Further genes annotated to more specific terms (15):
- alp11 (tubulin-specific chaperone cofactor B)
- alp21 (tubulin-specific chaperone cofactor E)
- cdc23 (MCM-associated protein Mcm10)
- cwf10 (GTPase Cwf10)
- cyk3 (cytokinesis protein Cyk3)
- dim1 (U4/U6-U5 snRNP complex subunit Dim1)
- dpb2 (DNA polymerase epsilon catalytic subunit B Dpb2)
- mob2 (protein kinase activator Mob2)
- nan1 (U3 snoRNP-associated protein Nan1)
- orc5 (origin recognition complex subunit Orc5)
- pcn1 (DNA polymerase delta processivity factor)
- sld3 (DNA replication pre-initiation complex subunit Sld3)
- smc5 (Smc5-6 complex SMC P-loop ATPase subunit Smc5)
- smc6 (Smc5-6 complex SMC P-loop ATPase subunit Smc6)
- suc1 (cyclin-dependent protein kinase regulatory subunit Suc1)
